# PLA1A

Organism: Homo sapiens
Source: miEAA, NPInter mature

microRNAs (17):
hsa-miR-1179 hsa-miR-1268a hsa-miR-130a-3p hsa-miR-1324 hsa-miR-15a-3p hsa-miR-182-3p hsa-miR-2277-3p hsa-miR-23a-3p hsa-miR-23b-3p hsa-miR-298 hsa-miR-3128 hsa-miR-3138 hsa-miR-3153 hsa-miR-3154 hsa-miR-455-3p hsa-miR-576-3p hsa-miR-592
